Pathway: Tay-Sachs Disease
Species: Mus musculus
Database: PathWhiz, Enrichment Map gene sets
Identifier: PW000215
Note: members projected from human orthologs

Genes (17):
- Hexa (hexosaminidase A)
- Cmas (cytidine monophospho-N-acetylneuraminic acid synthetase)
- Pgm3 (phosphoglucomutase 3)
- Nanp (N-acetylneuraminic acid phosphatase)
- Nans (N-acetylneuraminic acid synthase (sialic acid synthase))
- Amdhd2 (amidohydrolase domain containing 2)
- Nagk (N-acetylglucosamine kinase)
- Gne (glucosamine (UDP-N-acetyl)-2-epimerase/N-acetylmannosamine kinase)
- Gnpda1 (glucosamine-6-phosphate deaminase 1)
- Gfpt1 (glutamine fructose-6-phosphate transaminase 1)
- Npl (N-acetylneuraminate pyruvate lyase)
- Hk1 (hexokinase 1)
- Slc17a5 (solute carrier family 17 (anion/sugar transporter), member 5)
- Chit1 (chitinase 1)
- Uap1 (UDP-N-acetylglucosamine pyrophosphorylase 1)
- Gnpnat1 (glucosamine-phosphate N-acetyltransferase 1)
- Renbp (renin binding protein)
